Organism: Arabidopsis thaliana
Source: AGRIS AtRegNet (part 2 of 4)

DAP-seq targets, PMID 27203113, continued:
AT2G19310, AT2G19360, AT2G19385, AT2G19390, AT2G19400, AT2G19410, AT2G19420, AT2G19440, AT2G19460, AT2G19530, AT2G19540, AT2G19572, AT2G19582, AT2G19630, AT2G19700, AT2G19780, AT2G19796, AT2G19802, AT2G19806, AT2G19825, AT2G19840, AT2G19850, AT2G19910, AT2G19930, AT2G19940,
AT2G19960, AT2G20050, AT2G20060, AT2G20100, AT2G20170, AT2G20210, AT2G20280, AT2G20320, AT2G20330, AT2G20350, AT2G20420, AT2G20453, AT2G20562, AT2G20595, AT2G20613, AT2G20635, AT2G20723, AT2G20724, AT2G20740, AT2G20805, AT2G21045, AT2G21080, AT2G21100, AT2G21130, AT2G21172,
AT2G21190, AT2G21195, AT2G21300, AT2G21310, AT2G21340, AT2G21380, AT2G21430, AT2G21460, AT2G21480, AT2G21510, AT2G21550, AT2G21640, AT2G21680, AT2G21690, AT2G21720, AT2G21780, AT2G21810, AT2G21905, AT2G22050, AT2G22145, AT2G22180, AT2G22210, AT2G22270, AT2G22420, AT2G22426,
AT2G22460, AT2G22482, AT2G22520, AT2G22600, AT2G22620, AT2G22650, AT2G22690, AT2G22720, AT2G22730, AT2G22750, AT2G22790, AT2G22805, AT2G22807, AT2G22880, AT2G22941, AT2G22955, AT2G23040, AT2G23060, AT2G23160, AT2G23171, AT2G23330, AT2G23360, AT2G23440, AT2G23450, AT2G23520,
AT2G23680, AT2G23690, AT2G23700, AT2G23710, AT2G23720, AT2G23780, AT2G23790, AT2G23834, AT2G23840, AT2G23880, AT2G23900, AT2G23950, AT2G23960, AT2G24020, AT2G24060, AT2G24140, AT2G24160, AT2G24230, AT2G24240, AT2G24250, AT2G24255, AT2G24280, AT2G24310, AT2G24330, AT2G24420,
AT2G24440, AT2G24513, AT2G24545, AT2G24560, AT2G24615, AT2G24617, AT2G24625, AT2G24690, AT2G24696, AT2G24700, AT2G24735, AT2G24750, AT2G24761, AT2G24800, AT2G24830, AT2G24834, AT2G24950, AT2G25070, AT2G25100, AT2G25185, AT2G25190, AT2G25220, AT2G25280, AT2G25305, AT2G25310,
AT2G25320, AT2G25430, AT2G25460, AT2G25480, AT2G25482, AT2G25530, AT2G25565, AT2G25590, AT2G25650, AT2G25690, AT2G25697, AT2G25730, AT2G25735, AT2G25760, AT2G25770, AT2G25780, AT2G25790, AT2G25800, AT2G25920, AT2G26030, AT2G26110, AT2G26210, AT2G26230, AT2G26267, AT2G26340,
AT2G26380, AT2G26440, AT2G26450, AT2G26500, AT2G26511, AT2G26520, AT2G26680, AT2G26695, AT2G26790, AT2G27090, AT2G27130, AT2G27140, AT2G27160, AT2G27228, AT2G27240, AT2G27270, AT2G27280, AT2G27310, AT2G27315, AT2G27320, AT2G27375, AT2G27402, AT2G27420, AT2G27430, AT2G27440,
AT2G27480, AT2G27500, AT2G27505, AT2G27560, AT2G27590, AT2G27610, AT2G27650, AT2G27680, AT2G27710, AT2G27775, AT2G27790, AT2G27850, AT2G27870, AT2G27950, AT2G27980, AT2G28060, AT2G28080, AT2G28085, AT2G28120, AT2G28130, AT2G28140, AT2G28220, AT2G28270, AT2G28280, AT2G28310,
AT2G28315, AT2G28320, AT2G28360, AT2G28390, AT2G28410, AT2G28460, AT2G28480, AT2G28507, AT2G28510, AT2G28540, AT2G28570, AT2G28580, AT2G28590, AT2G28600, AT2G28605, AT2G28620, AT2G28625, AT2G28660, AT2G28690, AT2G28710, AT2G28750, AT2G28780, AT2G28790, AT2G28810, AT2G28870,
AT2G29010, AT2G29020, AT2G29250, AT2G29320, AT2G29590, AT2G29660, AT2G29790, AT2G29810, AT2G29970, AT2G29995, AT2G30020, AT2G30050, AT2G30060, AT2G30115, AT2G30160, AT2G30220, AT2G30320, AT2G30362, AT2G30380, AT2G30450, AT2G30460, AT2G30480, AT2G30540, AT2G30650, AT2G30690,
AT2G30700, AT2G30780, AT2G30840, AT2G30933, AT2G30940, AT2G30942, AT2G30960, AT2G31010, AT2G31050, AT2G31080, AT2G31110, AT2G31140, AT2G31141, AT2G31210, AT2G31215, AT2G31271, AT2G31290, AT2G31335, AT2G31390, AT2G31490, AT2G31520, AT2G31540, AT2G31560, AT2G31625, AT2G31700,
AT2G31800, AT2G31810, AT2G31820, AT2G31850, AT2G31920, AT2G31940, AT2G31981, AT2G31990, AT2G32000, AT2G32020, AT2G32050, AT2G32110, AT2G32190, AT2G32210, AT2G32240, AT2G32275, AT2G32280, AT2G32295, AT2G32310, AT2G32320, AT2G32340, AT2G32360, AT2G32415, AT2G32450, AT2G32487,
AT2G32520, AT2G32640, AT2G32710, AT2G32760, AT2G32788, AT2G32795, AT2G32820, AT2G32850, AT2G32885, AT2G32910, AT2G32970, AT2G33010, AT2G33160, AT2G33170, AT2G33205, AT2G33255, AT2G33360, AT2G33400, AT2G33435, AT2G33440, AT2G33490, AT2G33509, AT2G33520, AT2G33550, AT2G33620,
AT2G33720, AT2G33845, AT2G34000, AT2G34020, AT2G34080, AT2G34110, AT2G34123, AT2G34140, AT2G34150, AT2G34170, AT2G34186, AT2G34190, AT2G34200, AT2G34240, AT2G34290, AT2G34350, AT2G34355, AT2G34357, AT2G34360, AT2G34380, AT2G34530, AT2G34585, AT2G34590, AT2G34655, AT2G34670,
AT2G34730, AT2G34835, AT2G34890, AT2G34950, AT2G35050, AT2G35155, AT2G35170, AT2G35200, AT2G35260, AT2G35290, AT2G35310, AT2G35360, AT2G35570, AT2G35590, AT2G35612, AT2G35613, AT2G35680, AT2G35730, AT2G35738, AT2G35820, AT2G35850, AT2G35880, AT2G35920, AT2G36090, AT2G36200,
AT2G36340, AT2G36350, AT2G36370, AT2G36402, AT2G36410, AT2G36440, AT2G36485, AT2G36500, AT2G36520, AT2G36550, AT2G36570, AT2G36600, AT2G36690, AT2G36700, AT2G36710, AT2G36720, AT2G36724, AT2G36730, AT2G36835, AT2G36854, AT2G36916, AT2G36950, AT2G36970, AT2G37030, AT2G37050,
AT2G37070, AT2G37100, AT2G37130, AT2G37160, AT2G37195, AT2G37200, AT2G37220, AT2G37290, AT2G37370, AT2G37435, AT2G37440, AT2G37478, AT2G37480, AT2G37500, AT2G37520, AT2G37530, AT2G37600, AT2G37610, AT2G37670, AT2G37750, AT2G37880, AT2G37900, AT2G37910, AT2G37930, AT2G38070,
AT2G38090, AT2G38150, AT2G38180, AT2G38240, AT2G38250, AT2G38255, AT2G38260, AT2G38350, AT2G38370, AT2G38410, AT2G38510, AT2G38600, AT2G38610, AT2G38630, AT2G38646, AT2G38800, AT2G38840, AT2G38920, AT2G38950, AT2G38970, AT2G38995, AT2G39000, AT2G39130, AT2G39170, AT2G39210,
AT2G39240, AT2G39280, AT2G39300, AT2G39320, AT2G39360, AT2G39410, AT2G39415, AT2G39420, AT2G39445, AT2G39560, AT2G39630, AT2G39710, AT2G39782, AT2G39795, AT2G39805, AT2G39850, AT2G39851, AT2G39855, AT2G39870, AT2G39950, AT2G39960, AT2G39980, AT2G40004, AT2G40020, AT2G40050,
AT2G40081, AT2G40110, AT2G40116, AT2G40120, AT2G40130, AT2G40200, AT2G40230, AT2G40233, AT2G40260, AT2G40270, AT2G40290, AT2G40360, AT2G40400, AT2G40420, AT2G40435, AT2G40480, AT2G40520, AT2G40560, AT2G40620, AT2G40640, AT2G40660, AT2G40710, AT2G40720, AT2G40815, AT2G40820,
AT2G40910, AT2G40925, AT2G40980, AT2G40990, AT2G40995, AT2G41020, AT2G41050, AT2G41090, AT2G41130, AT2G41160, AT2G41170, AT2G41250, AT2G41330, AT2G41390, AT2G41450, AT2G41480, AT2G41550, AT2G41570, AT2G41590, AT2G41600, AT2G41620, AT2G41640, AT2G41705, AT2G41710, AT2G41730,
AT2G41745, AT2G41760, AT2G41790, AT2G41800, AT2G41810, AT2G41835, AT2G41890, AT2G41905, AT2G41945, AT2G41960, AT2G41980, AT2G42030, AT2G42040, AT2G42080, AT2G42100, AT2G42170, AT2G42300, AT2G42320, AT2G42350, AT2G42360, AT2G42450, AT2G42460, AT2G42550, AT2G42640, AT2G42720,
AT2G42835, AT2G42900, AT2G42955, AT2G42970, AT2G42990, AT2G43090, AT2G43110, AT2G43120, AT2G43140, AT2G43141, AT2G43160, AT2G43230, AT2G43240, AT2G43250, AT2G43260, AT2G43340, AT2G43370, AT2G43420, AT2G43445, AT2G43450, AT2G43730, AT2G43795, AT2G43871, AT2G43945, AT2G43990,
AT2G44000, AT2G44040, AT2G44070, AT2G44090, AT2G44120, AT2G44130, AT2G44210, AT2G44220, AT2G44240, AT2G44280, AT2G44304, AT2G44360, AT2G44430, AT2G44510, AT2G44530, AT2G44581, AT2G44600, AT2G44670, AT2G44760, AT2G44820, AT2G44830, AT2G44920, AT2G44930, AT2G44940, AT2G45126,
AT2G45300, AT2G45340, AT2G45434, AT2G45460, AT2G45500, AT2G45520, AT2G45530, AT2G45540, AT2G45590, AT2G45630, AT2G45720, AT2G45730, AT2G45750, AT2G45820, AT2G45850, AT2G46100, AT2G46200, AT2G46250, AT2G46375, AT2G46380, AT2G46455, AT2G46535, AT2G46580, AT2G46600, AT2G46630,
AT2G46690, AT2G46810, AT2G46890, AT2G46900, AT2G46930, AT2G46940, AT2G47010, AT2G47020, AT2G47250, AT2G47390, AT2G47440, AT2G47500, AT2G47560, AT2G47740, AT2G47890, AT2G47960, AT2G48030, AT2G48080, AT2G48160, AT3G01175, AT3G01300, AT3G01310, AT3G01325, AT3G01350, AT3G01430,
AT3G01472, AT3G01572, AT3G01690, AT3G01710, AT3G01730, AT3G01750, AT3G01810, AT3G01860, AT3G01870, AT3G01961, AT3G02010, AT3G02060, AT3G02070, AT3G02080, AT3G02120, AT3G02220, AT3G02242, AT3G02250, AT3G02290, AT3G02360, AT3G02370, AT3G02390, AT3G02490, AT3G02500, AT3G02590,
AT3G02620, AT3G02630, AT3G02640, AT3G02715, AT3G02750, AT3G02770, AT3G02820, AT3G02880, AT3G02890, AT3G02910, AT3G03000, AT3G03240, AT3G03270, AT3G03280, AT3G03290, AT3G03330, AT3G03341, AT3G03440, AT3G03550, AT3G03560, AT3G03580, AT3G03670, AT3G03680, AT3G03700, AT3G03726,
AT3G03770, AT3G03776, AT3G03790, AT3G03855, AT3G03880, AT3G03920, AT3G03970, AT3G04020, AT3G04040, AT3G04130, AT3G04250, AT3G04300, AT3G04390, AT3G04410, AT3G04470, AT3G04490, AT3G04545, AT3G04590, AT3G04660, AT3G04840, AT3G04850, AT3G04903, AT3G04920, AT3G04960, AT3G04970,
AT3G04990, AT3G05050, AT3G05080, AT3G05155, AT3G05160, AT3G05165, AT3G05220, AT3G05230, AT3G05320, AT3G05327, AT3G05345, AT3G05460, AT3G05525, AT3G05540, AT3G05570, AT3G05600, AT3G05602, AT3G05620, AT3G05640, AT3G05675, AT3G05725, AT3G05770, AT3G05858, AT3G05910, AT3G05936,
AT3G05937, AT3G05980, AT3G05990, AT3G06019, AT3G06070, AT3G06090, AT3G06125, AT3G06130, AT3G06145, AT3G06160, AT3G06180, AT3G06210, AT3G06280, AT3G06330, AT3G06390, AT3G06410, AT3G06435, AT3G06450, AT3G06520, AT3G06530, AT3G06610, AT3G06620, AT3G06670, AT3G06770, AT3G06778,
AT3G06830, AT3G06840, AT3G06870, AT3G06890, AT3G06920, AT3G07010, AT3G07090, AT3G07115, AT3G07120, AT3G07150, AT3G07180, AT3G07190, AT3G07250, AT3G07260, AT3G07270, AT3G07274, AT3G07280, AT3G07310, AT3G07320, AT3G07340, AT3G07380, AT3G07440, AT3G07500, AT3G07510, AT3G07568,
AT3G07690, AT3G07750, AT3G07760, AT3G07790, AT3G07810, AT3G07820, AT3G07870, AT3G07920, AT3G08030, AT3G08570, AT3G08600, AT3G08620, AT3G08650, AT3G08660, AT3G08670, AT3G08680, AT3G08762, AT3G08820, AT3G08840, AT3G08930, AT3G08947, AT3G08960, AT3G09010, AT3G09032, AT3G09080,
AT3G09160, AT3G09310, AT3G09360, AT3G09375, AT3G09385, AT3G09405, AT3G09440, AT3G09505, AT3G09850, AT3G09970, AT3G09980, AT3G10015, AT3G10035, AT3G10116, AT3G10120, AT3G10180, AT3G10185, AT3G10260, AT3G10330, AT3G10460, AT3G10610, AT3G10680, AT3G10760, AT3G10770, AT3G10845,
AT3G10880, AT3G10915, AT3G10930, AT3G10990, AT3G11060, AT3G11130, AT3G11180, AT3G11210, AT3G11230, AT3G11250, AT3G11310, AT3G11385, AT3G11390, AT3G11402, AT3G11420, AT3G11490, AT3G11500, AT3G11560, AT3G11580, AT3G11600, AT3G11760, AT3G11773, AT3G11830, AT3G11860, AT3G11880,
AT3G11930, AT3G11960, AT3G11964, AT3G12010, AT3G12012, AT3G12020, AT3G12030, AT3G12040, AT3G12180, AT3G12320, AT3G12545, AT3G12730, AT3G12760, AT3G12835, AT3G12840, AT3G12900, AT3G12915, AT3G12950, AT3G12981, AT3G13000, AT3G13030, AT3G13062, AT3G13130, AT3G13190, AT3G13225,
AT3G13250, AT3G13280, AT3G13310, AT3G13370, AT3G13480, AT3G13500, AT3G13560, AT3G13590, AT3G13594, AT3G13610, AT3G13630, AT3G13650, AT3G13660, AT3G13670, AT3G13740, AT3G13770, AT3G13800, AT3G13820, AT3G13898, AT3G13900, AT3G13910, AT3G13980, AT3G13990, AT3G14100, AT3G14120,
AT3G14172, AT3G14200, AT3G14205, AT3G14260, AT3G14280, AT3G14320, AT3G14360, AT3G14395, AT3G14410, AT3G14452, AT3G14517, AT3G14580, AT3G14595, AT3G14710, AT3G14730, AT3G14740, AT3G14780, AT3G14820, AT3G14830, AT3G14840, AT3G14860, AT3G14870, AT3G14890, AT3G14920, AT3G14970,
AT3G15010, AT3G15040, AT3G15090, AT3G15120, AT3G15180, AT3G15220, AT3G15250, AT3G15300, AT3G15357, AT3G15380, AT3G15420, AT3G15430, AT3G15450, AT3G15470, AT3G15480, AT3G15490, AT3G15518, AT3G15534, AT3G15578, AT3G15604, AT3G15610, AT3G15650, AT3G15670, AT3G15680, AT3G15690,
AT3G15720, AT3G15740, AT3G15800, AT3G15870, AT3G15980, AT3G16010, AT3G16020, AT3G16060, AT3G16070, AT3G16180, AT3G16190, AT3G16220, AT3G16230, AT3G16280, AT3G16330, AT3G16350, AT3G16530, AT3G16560, AT3G16600, AT3G16650, AT3G16660, AT3G16750, AT3G16800, AT3G16820, AT3G16851,
AT3G16880, AT3G16940, AT3G17080, AT3G17100, AT3G17110, AT3G17120, AT3G17155, AT3G17190, AT3G17250, AT3G17261, AT3G17270, AT3G17290, AT3G17340, AT3G17350, AT3G17365, AT3G17380, AT3G17400, AT3G17490, AT3G17520, AT3G17570, AT3G17580, AT3G17740, AT3G17750, AT3G17780, AT3G17800,
AT3G17830, AT3G17845, AT3G17900, AT3G17920, AT3G17940, AT3G17950, AT3G18020, AT3G18050, AT3G18250, AT3G18280, AT3G18430, AT3G18470, AT3G18500, AT3G18640, AT3G18700, AT3G18773, AT3G18777, AT3G18779, AT3G18870, AT3G18930, AT3G18940, AT3G18950, AT3G19035, AT3G19055, AT3G19085,
AT3G19100, AT3G19200, AT3G19230, AT3G19274, AT3G19300, AT3G19370, AT3G19390, AT3G19460, AT3G19500, AT3G19508, AT3G19530, AT3G19540, AT3G19550, AT3G19680, AT3G19740, AT3G19790, AT3G19890, AT3G19895, AT3G19950, AT3G20015, AT3G20030, AT3G20155, AT3G20260, AT3G20360, AT3G20380,
AT3G20390, AT3G20395, AT3G20460, AT3G20541, AT3G20557, AT3G20610, AT3G20640, AT3G20650, AT3G20730, AT3G20800, AT3G20898, AT3G20920, AT3G20930, AT3G20966, AT3G21010, AT3G21040, AT3G21080, AT3G21100, AT3G21130, AT3G21140, AT3G21215, AT3G21295, AT3G21300, AT3G21320, AT3G21330,
AT3G21338, AT3G21390, AT3G21410, AT3G21460, AT3G21480, AT3G21481, AT3G21570, AT3G21600, AT3G21610, AT3G21620, AT3G21680, AT3G21690, AT3G21710, AT3G21910, AT3G21950, AT3G22020, AT3G22022, AT3G22050, AT3G22070, AT3G22072, AT3G22080, AT3G22104, AT3G22136, AT3G22142, AT3G22150,
AT3G22160, AT3G22210, AT3G22220, AT3G22240, AT3G22270, AT3G22290, AT3G22410, AT3G22415, AT3G22421, AT3G22520, AT3G22530, AT3G22540, AT3G22550, AT3G22580, AT3G22723, AT3G22800, AT3G22810, AT3G22910, AT3G22961, AT3G22968, AT3G22970, AT3G23040, AT3G23160, AT3G23170, AT3G23200,
AT3G23320, AT3G23325, AT3G23350, AT3G23370, AT3G23390, AT3G23420, AT3G23470, AT3G23510, AT3G23530, AT3G23600, AT3G23605, AT3G23620, AT3G23633, AT3G23690, AT3G23700, AT3G23760, AT3G23860, AT3G23870, AT3G23900, AT3G23910, AT3G23930, AT3G23960, AT3G24020, AT3G24040, AT3G24110,
AT3G24130, AT3G24150, AT3G24180, AT3G24230, AT3G24250, AT3G24360, AT3G24420, AT3G24460, AT3G24465, AT3G24480, AT3G24518, AT3G24535, AT3G24542, AT3G24600, AT3G24610, AT3G24615, AT3G24670, AT3G24690, AT3G24700, AT3G24710, AT3G24740, AT3G24760, AT3G24780, AT3G24840, AT3G24929,
AT3G25030, AT3G25090, AT3G25130, AT3G25190, AT3G25200, AT3G25210, AT3G25233, AT3G25290, AT3G25450, AT3G25480, AT3G25495, AT3G25570, AT3G25590, AT3G25597, AT3G25610, AT3G25640, AT3G25660, AT3G25700, AT3G25720, AT3G25725, AT3G25727, AT3G25790, AT3G25840, AT3G25910, AT3G25990,
AT3G26020, AT3G26040, AT3G26115, AT3G26140, AT3G26235, AT3G26380, AT3G26430, AT3G26460, AT3G26490, AT3G26511, AT3G26539, AT3G26590, AT3G26610, AT3G26612, AT3G26614, AT3G26747, AT3G26750, AT3G26760, AT3G26770, AT3G26820, AT3G26850, AT3G26880, AT3G26910, AT3G27027, AT3G27030,
AT3G27040, AT3G27050, AT3G27150, AT3G27210, AT3G27220, AT3G27250, AT3G27320, AT3G27325, AT3G27330, AT3G27360, AT3G27390, AT3G27400, AT3G27410, AT3G27420, AT3G27470, AT3G27520, AT3G27540, AT3G27610, AT3G27630, AT3G27700, AT3G27800, AT3G27809, AT3G27883, AT3G27886, AT3G27968,
AT3G28010, AT3G28153, AT3G28155, AT3G28157, AT3G28193, AT3G28243, AT3G28260, AT3G28270, AT3G28295, AT3G28310, AT3G28315, AT3G28320, AT3G28330, AT3G28370, AT3G28400, AT3G28420, AT3G28430, AT3G28530, AT3G28540, AT3G28550, AT3G28580, AT3G28600, AT3G28610, AT3G28611, AT3G28650,
AT3G28690, AT3G28695, AT3G28700, AT3G28715, AT3G28770, AT3G28780, AT3G28810, AT3G28820, AT3G28840, AT3G28855, AT3G28915, AT3G28918, AT3G28923, AT3G28925, AT3G28958, AT3G28960, AT3G28980, AT3G29034, AT3G29060, AT3G29075, AT3G29077, AT3G29078, AT3G29105, AT3G29110, AT3G29120,
AT3G29153, AT3G29170, AT3G29175, AT3G29187, AT3G29220, AT3G29255, AT3G29260, AT3G29265, AT3G29270, AT3G29300, AT3G29385, AT3G29431, AT3G29440, AT3G29470, AT3G29515, AT3G29520, AT3G29570, AT3G29577, AT3G29595, AT3G29618, AT3G29633, AT3G29634, AT3G29636, AT3G29647, AT3G29650,
AT3G29690, AT3G29739, AT3G29755, AT3G29760, AT3G29771, AT3G29772, AT3G29773, AT3G29774, AT3G29779, AT3G29792, AT3G29796, AT3G29797, AT3G30120, AT3G30170, AT3G30187, AT3G30211, AT3G30212, AT3G30214, AT3G30220, AT3G30235, AT3G30250, AT3G30280, AT3G30335, AT3G30345, AT3G30390,
AT3G30391, AT3G30393, AT3G30405, AT3G30416, AT3G30510, AT3G30520, AT3G30640, AT3G30685, AT3G30703, AT3G30705, AT3G30708, AT3G30710, AT3G30714, AT3G30718, AT3G30721, AT3G30737, AT3G30803, AT3G30820, AT3G30837, AT3G30841, AT3G30843, AT3G30852, AT3G30859, AT3G30885, AT3G31310,
AT3G31360, AT3G31365, AT3G31367, AT3G31420, AT3G31440, AT3G31450, AT3G31910, AT3G31915, AT3G31920, AT3G32023, AT3G32035, AT3G32036, AT3G32047, AT3G32110, AT3G32115, AT3G32130, AT3G32160, AT3G32164, AT3G32240, AT3G32360, AT3G32383, AT3G32387, AT3G32455, AT3G32475, AT3G32894,
AT3G32902, AT3G32914, AT3G32917, AT3G32925, AT3G32980, AT3G33058, AT3G33163, AT3G33169, AT3G33172, AT3G33293, AT3G33530, AT3G33565, AT3G33572, AT3G41761, AT3G42115, AT3G42130, AT3G42160, AT3G42203, AT3G42251, AT3G42280, AT3G42316, AT3G42320, AT3G42353, AT3G42386, AT3G42390,
AT3G42433, AT3G42540, AT3G42545, AT3G42550, AT3G42570, AT3G42590, AT3G42621, AT3G42656, AT3G42680, AT3G42690, AT3G42710, AT3G42712, AT3G42780, AT3G42792, AT3G42796, AT3G42830, AT3G42836, AT3G42850, AT3G42860, AT3G42940, AT3G42970, AT3G43020, AT3G43050, AT3G43095, AT3G43110,
AT3G43123, AT3G43144, AT3G43146, AT3G43150, AT3G43170, AT3G43175, AT3G43250, AT3G43270, AT3G43280, AT3G43315, AT3G43352, AT3G43357, AT3G43358, AT3G43420, AT3G43430, AT3G43431, AT3G43432, AT3G43450, AT3G43490, AT3G43500, AT3G43521, AT3G43522, AT3G43526, AT3G43546, AT3G43570,
AT3G43571, AT3G43573, AT3G43575, AT3G43610, AT3G43620, AT3G43623, AT3G43635, AT3G43675, AT3G43690, AT3G43740, AT3G43833, AT3G43850, AT3G43870, AT3G43880, AT3G43900, AT3G43955, AT3G43980, AT3G44010, AT3G44050, AT3G44093, AT3G44160, AT3G44171, AT3G44215, AT3G44230, AT3G44235,
AT3G44245, AT3G44274, AT3G44280, AT3G44330, AT3G44370, AT3G44400, AT3G44410, AT3G44420, AT3G44440, AT3G44450, AT3G44605, AT3G44610, AT3G44640, AT3G44690, AT3G44704, AT3G44705, AT3G44710, AT3G44740, AT3G44757, AT3G44760, AT3G44780, AT3G44800, AT3G44810, AT3G44820, AT3G44830,
AT3G44840, AT3G44935, AT3G44950, AT3G44955, AT3G44960, AT3G44980, AT3G45040, AT3G45080, AT3G45095, AT3G45120, AT3G45160, AT3G45180, AT3G45190, AT3G45230, AT3G45242, AT3G45248, AT3G45252, AT3G45256, AT3G45285, AT3G45330, AT3G45390, AT3G45400, AT3G45460, AT3G45525, AT3G45540,
AT3G45550, AT3G45555, AT3G45630, AT3G45690, AT3G45730, AT3G45750, AT3G45760, AT3G45810, AT3G45820, AT3G45850, AT3G45851, AT3G46086, AT3G46110, AT3G46190, AT3G46240, AT3G46300, AT3G46340, AT3G46350, AT3G46360, AT3G46480, AT3G46500, AT3G46585, AT3G46600, AT3G46690, AT3G46700,
AT3G46720, AT3G46810, AT3G46910, AT3G46990, AT3G47030, AT3G47070, AT3G47120, AT3G47130, AT3G47140, AT3G47200, AT3G47295, AT3G47370, AT3G47400, AT3G47490, AT3G47570, AT3G47590, AT3G47610, AT3G47630, AT3G47800, AT3G47890, AT3G47910, AT3G47965, AT3G48060, AT3G48180, AT3G48185,
AT3G48195, AT3G48200, AT3G48205, AT3G48208, AT3G48209, AT3G48230, AT3G48235, AT3G48237, AT3G48344, AT3G48380, AT3G48390, AT3G48410, AT3G48440, AT3G48480, AT3G48510, AT3G48710, AT3G48745, AT3G48760, AT3G48770, AT3G48840, AT3G48860, AT3G48900, AT3G48970, AT3G48980, AT3G49040,
AT3G49060, AT3G49100, AT3G49142, AT3G49220, AT3G49230, AT3G49307, AT3G49420, AT3G49520, AT3G49551, AT3G49560, AT3G49610, AT3G49630, AT3G49640, AT3G49650, AT3G49720, AT3G49790, AT3G49800, AT3G49810, AT3G49930, AT3G49950, AT3G50020, AT3G50030, AT3G50040, AT3G50050, AT3G50123,
AT3G50190, AT3G50200, AT3G50301, AT3G50337, AT3G50350, AT3G50376, AT3G50380, AT3G50420, AT3G50505, AT3G50520, AT3G50540, AT3G50550, AT3G50610, AT3G50620, AT3G50651, AT3G50665, AT3G50695, AT3G50710, AT3G50800, AT3G50808, AT3G50810, AT3G50850, AT3G50880, AT3G50910, AT3G50925,
AT3G50940, AT3G51000, AT3G51057, AT3G51075, AT3G51090, AT3G51140, AT3G51150, AT3G51190, AT3G51230, AT3G51280, AT3G51290, AT3G51320, AT3G51340, AT3G51350, AT3G51470, AT3G51560, AT3G51580, AT3G51620, AT3G51632, AT3G51660, AT3G51690, AT3G51710, AT3G51720, AT3G51750, AT3G51870,
AT3G51950, AT3G52055, AT3G52220, AT3G52260, AT3G52270, AT3G52360, AT3G52460, AT3G52470, AT3G52480, AT3G52490, AT3G52520, AT3G52527, AT3G52561, AT3G52580, AT3G52640, AT3G52700, AT3G52710, AT3G52748, AT3G52900, AT3G52905, AT3G52920, AT3G53010, AT3G53065, AT3G53070, AT3G53170,
AT3G53190, AT3G53235, AT3G53270, AT3G53320, AT3G53390, AT3G53490, AT3G53550, AT3G53560, AT3G53580, AT3G53611, AT3G53640, AT3G53668, AT3G53680, AT3G53690, AT3G53820, AT3G53840, AT3G53950, AT3G54070, AT3G54080, AT3G54120, AT3G54160, AT3G54200, AT3G54270, AT3G54290, AT3G54390,
AT3G54410, AT3G54440, AT3G54500, AT3G54550, AT3G54570, AT3G54680, AT3G54740, AT3G54750, AT3G54760, AT3G54780, AT3G54802, AT3G54880, AT3G54940, AT3G54970, AT3G55020, AT3G55080, AT3G55310, AT3G55420, AT3G55430, AT3G55470, AT3G55566, AT3G55650, AT3G55720, AT3G55840, AT3G55860,
AT3G55890, AT3G55930, AT3G55940, AT3G55960, AT3G56050, AT3G56230, AT3G56250, AT3G56275, AT3G56277, AT3G56370, AT3G56390, AT3G56408, AT3G56480, AT3G56590, AT3G56730, AT3G56760, AT3G56770, AT3G56810, AT3G56870, AT3G56880, AT3G56890, AT3G57000, AT3G57010, AT3G57020, AT3G57120,
AT3G57160, AT3G57200, AT3G57210, AT3G57250, AT3G57280, AT3G57310, AT3G57380, AT3G57400, AT3G57450, AT3G57460, AT3G57470, AT3G57500, AT3G57590, AT3G57600, AT3G57640, AT3G57680, AT3G57710, AT3G57720, AT3G57785, AT3G57800, AT3G57820, AT3G57880, AT3G57930, AT3G57950, AT3G57958,
AT3G57965, AT3G57990, AT3G58000, AT3G58050, AT3G58080, AT3G58140, AT3G58193, AT3G58200, AT3G58210, AT3G58290, AT3G58310, AT3G58320, AT3G58330, AT3G58380, AT3G58400, AT3G58420, AT3G58470, AT3G58560, AT3G58590, AT3G58600, AT3G58610, AT3G58630, AT3G58690, AT3G58720, AT3G58730,
AT3G58760, AT3G58770, AT3G58800, AT3G58877, AT3G58880, AT3G58920, AT3G59040, AT3G59068, AT3G59110, AT3G59150, AT3G59190, AT3G59230, AT3G59310, AT3G59350, AT3G59415, AT3G59430, AT3G59440, AT3G59460, AT3G59510, AT3G59540, AT3G59570, AT3G59580, AT3G59610, AT3G59620, AT3G59660,
AT3G59670, AT3G59720, AT3G59740, AT3G59765, AT3G59780, AT3G59800, AT3G60080, AT3G60110, AT3G60260, AT3G60310, AT3G60320, AT3G60340, AT3G60450, AT3G60490, AT3G60510, AT3G60520, AT3G60590, AT3G60680, AT3G60690, AT3G60790, AT3G60810, AT3G60910, AT3G60920, AT3G60965, AT3G61020,
AT3G61160, AT3G61198, AT3G61280, AT3G61310, AT3G61330, AT3G61389, AT3G61390, AT3G61410, AT3G61560, AT3G61610, AT3G61660, AT3G61670, AT3G61700, AT3G61790, AT3G61820, AT3G61825, AT3G61898, AT3G61900, AT3G61920, AT3G61947, AT3G61950, AT3G62010, AT3G62040, AT3G62050, AT3G62060,
AT3G62070, AT3G62080, AT3G62270, AT3G62336, AT3G62380, AT3G62422, AT3G62460, AT3G62529, AT3G62560, AT3G62580, AT3G62790, AT3G62810, AT3G62820, AT3G62870, AT3G62900, AT3G62920, AT3G62930, AT3G62970, AT3G63006, AT3G63020, AT3G63050, AT3G63052, AT3G63070, AT3G63230, AT3G63233,
AT3G63240, AT3G63320, AT3G63450, AT3G63460, AT4G00124, AT4G00130, AT4G00165, AT4G00200, AT4G00250, AT4G00270, AT4G00305, AT4G00356, AT4G00530, AT4G00560, AT4G00780, AT4G00840, AT4G00880, AT4G00890, AT4G00893, AT4G00905, AT4G00910, AT4G00920, AT4G00940, AT4G00985, AT4G01130,
AT4G01180, AT4G01290, AT4G01330, AT4G01455, AT4G01460, AT4G01490, AT4G01533, AT4G01580, AT4G01590, AT4G01600, AT4G01671, AT4G01760, AT4G01780, AT4G01865, AT4G01897, AT4G01960, AT4G01975, AT4G02010, AT4G02030, AT4G02055, AT4G02090, AT4G02100, AT4G02120, AT4G02140, AT4G02190,
AT4G02200, AT4G02320, AT4G02340, AT4G02405, AT4G02410, AT4G02425, AT4G02450, AT4G02465, AT4G02480, AT4G02540, AT4G02610, AT4G02620, AT4G02655, AT4G02660, AT4G02715, AT4G02733, AT4G02800, AT4G02860, AT4G02910, AT4G02930, AT4G02940, AT4G03010, AT4G03030, AT4G03063, AT4G03140,
AT4G03200, AT4G03230, AT4G03260, AT4G03364, AT4G03376, AT4G03380, AT4G03440, AT4G03460, AT4G03480, AT4G03566, AT4G03635, AT4G03695, AT4G03813, AT4G03816, AT4G03824, AT4G03827, AT4G03920, AT4G03923, AT4G04000, AT4G04120, AT4G04180, AT4G04200, AT4G04260, AT4G04315, AT4G04320,
AT4G04360, AT4G04375, AT4G04390, AT4G04405, AT4G04440, AT4G04460, AT4G04520, AT4G04630, AT4G04650, AT4G04655, AT4G04670, AT4G04680, AT4G04730, AT4G04745, AT4G04940, AT4G04960, AT4G04972, AT4G04985, AT4G05018, AT4G05030, AT4G05060, AT4G05080, AT4G05160, AT4G05170, AT4G05260,
AT4G05400, AT4G05490, AT4G05497, AT4G05523, AT4G05581, AT4G05593, AT4G05595, AT4G05616, AT4G05620, AT4G06477, AT4G06489, AT4G06491, AT4G06508, AT4G06525, AT4G06529, AT4G06548, AT4G06556, AT4G06557, AT4G06565, AT4G06571, AT4G06583, AT4G06595, AT4G06598, AT4G06599, AT4G06608,
AT4G06612, AT4G06636, AT4G06641, AT4G06646, AT4G06688, AT4G06700, AT4G07031, AT4G07408, AT4G07540, AT4G07583, AT4G07662, AT4G07666, AT4G07675, AT4G07720, AT4G07747, AT4G07770, AT4G07786, AT4G07790, AT4G07800, AT4G07915, AT4G07932, AT4G07939, AT4G07940, AT4G07967, AT4G07990,
AT4G08035, AT4G08039, AT4G08072, AT4G08076, AT4G08078, AT4G08090, AT4G08092, AT4G08096, AT4G08115, AT4G08136, AT4G08145, AT4G08151, AT4G08160, AT4G08176, AT4G08230, AT4G08275, AT4G08280, AT4G08310, AT4G08340, AT4G08347, AT4G08360, AT4G08406, AT4G08430, AT4G08455, AT4G08460,
AT4G08530, AT4G08540, AT4G08550, AT4G08570, AT4G08593, AT4G08596, AT4G08630, AT4G08640, AT4G08645, AT4G08690, AT4G08695, AT4G08750, AT4G08760, AT4G08765, AT4G08820, AT4G08830, AT4G08850, AT4G08860, AT4G08868, AT4G08872, AT4G08910, AT4G08945, AT4G08967, AT4G08990, AT4G09012,
AT4G09040, AT4G09070, AT4G09090, AT4G09130, AT4G09143, AT4G09160, AT4G09300, AT4G09340, AT4G09360, AT4G09432, AT4G09462, AT4G09580, AT4G09587, AT4G09640, AT4G09644, AT4G09647, AT4G09660, AT4G09770, AT4G09860, AT4G09880, AT4G09890, AT4G09940, AT4G09950, AT4G09965, AT4G09987,
AT4G10030, AT4G10060, AT4G10140, AT4G10160, AT4G10201, AT4G10300, AT4G10370, AT4G10390, AT4G10465, AT4G10480, AT4G10490, AT4G10500, AT4G10507, AT4G10613, AT4G10630, AT4G10650, AT4G10655, AT4G10680, AT4G10695, AT4G10730, AT4G10740, AT4G10810, AT4G10845, AT4G10890, AT4G10895

Transcription factor: DAG2 (AT2G46590)
